Gene class: Respiratory chain
Species: Homo sapiens
Database: Human Protein Atlas

Genes (66):
- HIGD2A (HIG1 hypoxia inducible domain family member 2A)
- NDUFV1 (NADH:ubiquinone oxidoreductase core subunit V1)
- NDUFS1 (NADH:ubiquinone oxidoreductase core subunit S1)
- NDUFC2 (NADH:ubiquinone oxidoreductase subunit C2)
- NDUFA9 (NADH:ubiquinone oxidoreductase subunit A9)
- UQCRC1 (ubiquinol-cytochrome c reductase core protein 1)
- NDUFB5 (NADH:ubiquinone oxidoreductase subunit B5)
- NDUFA1 (NADH:ubiquinone oxidoreductase subunit A1)
- NDUFS6 (NADH:ubiquinone oxidoreductase subunit S6)
- UQCR10 (ubiquinol-cytochrome c reductase, complex III subunit X)
- UQCRQ (ubiquinol-cytochrome c reductase complex III subunit VII)
- UQCRB (ubiquinol-cytochrome c reductase binding protein)
- NDUFS7 (NADH:ubiquinone oxidoreductase core subunit S7)
- NDUFA11 (NADH:ubiquinone oxidoreductase subunit A11)
- UQCR11 (ubiquinol-cytochrome c reductase, complex III subunit XI)
- NDUFV3 (NADH:ubiquinone oxidoreductase subunit V3)
- MT-CO1 (mitochondrially encoded cytochrome c oxidase I)
- MT-CYB (mitochondrially encoded cytochrome b)
- NDUFB6 (NADH:ubiquinone oxidoreductase subunit B6)
- UQCRC2 (ubiquinol-cytochrome c reductase core protein 2)
- NDUFB4 (NADH:ubiquinone oxidoreductase subunit B4)
- NDUFB9 (NADH:ubiquinone oxidoreductase subunit B9)
- NDUFB7 (NADH:ubiquinone oxidoreductase subunit B7)
- NDUFA8 (NADH:ubiquinone oxidoreductase subunit A8)
- NDUFS2 (NADH:ubiquinone oxidoreductase core subunit S2)
- NDUFA6 (NADH:ubiquinone oxidoreductase subunit A6)
- MT-ND4 (mitochondrially encoded NADH dehydrogenase 4)
- NDUFA3 (NADH:ubiquinone oxidoreductase subunit A3)
- CYC1 (cytochrome c1)
- MT-ND3 (mitochondrially encoded NADH dehydrogenase 3)
- NDUFA10 (NADH:ubiquinone oxidoreductase subunit A10)
- NDUFA12 (NADH:ubiquinone oxidoreductase subunit A12)
- NDUFS3 (NADH:ubiquinone oxidoreductase core subunit S3)
- COXFA4 (cytochrome c oxidase associated subunit FA4)
- UQCRFS1 (ubiquinol-cytochrome c reductase, Rieske iron-sulfur polypeptide 1)
- NDUFAB1 (NADH:ubiquinone oxidoreductase subunit AB1)
- NDUFB10 (NADH:ubiquinone oxidoreductase subunit B10)
- UQCC4 (ubiquinol-cytochrome c reductase complex assembly factor 4)
- MT-ND5 (mitochondrially encoded NADH dehydrogenase 5)
- NDUFS8 (NADH:ubiquinone oxidoreductase core subunit S8)
- NDUFA7 (NADH:ubiquinone oxidoreductase subunit A7)
- NDUFB1 (NADH:ubiquinone oxidoreductase subunit B1)
- CYCS (cytochrome c, somatic)
- MT-ND6 (mitochondrially encoded NADH dehydrogenase 6)
- FOXRED1 (FAD dependent oxidoreductase domain containing 1)
- NDUFV2 (NADH:ubiquinone oxidoreductase core subunit V2)
- NDUFA13 (NADH:ubiquinone oxidoreductase subunit A13)
- NDUFB8 (NADH:ubiquinone oxidoreductase subunit B8)
- MT-CO2 (mitochondrially encoded cytochrome c oxidase II)
- UQCRH (ubiquinol-cytochrome c reductase hinge protein)
- NDUFS5 (NADH:ubiquinone oxidoreductase subunit S5)
- C2orf69 (chromosome 2 open reading frame 69)
- NDUFB3 (NADH:ubiquinone oxidoreductase subunit B3)
- NDUFC1 (NADH:ubiquinone oxidoreductase subunit C1)
- NDUFS4 (NADH:ubiquinone oxidoreductase subunit S4)
- NDUFA5 (NADH:ubiquinone oxidoreductase subunit A5)
- NDUFA2 (NADH:ubiquinone oxidoreductase subunit A2)
- NDUFB2 (NADH:ubiquinone oxidoreductase subunit B2)
- NDUFB11 (NADH:ubiquinone oxidoreductase subunit B11)
- HIGD1A (HIG1 hypoxia inducible domain family member 1A)
- MT-ND2 (mitochondrially encoded NADH dehydrogenase 2)
- TTC19 (tetratricopeptide repeat domain 19)
- NDUFC2-KCTD14 (NDUFC2-KCTD14 readthrough)
- MT-ND4L (mitochondrially encoded NADH 4L dehydrogenase)
- MT-ND1 (mitochondrially encoded NADH dehydrogenase 1)
- UQCRHL (ubiquinol-cytochrome c reductase hinge protein like)
